Organism: Homo sapiens
Source: MSigDB 2026.2.Hs, GO cellular component

Members (8):
- A1CF (APOBEC1 complementation factor)
- APOBEC1 (apolipoprotein B mRNA editing enzyme catalytic subunit 1)
- APOBEC3F (apolipoprotein B mRNA editing enzyme catalytic subunit 3F)
- APOBEC3G (apolipoprotein B mRNA editing enzyme catalytic subunit 3G)
- HNRNPAB (heterogeneous nuclear ribonucleoprotein A/B)
- RBM46 (RNA binding motif protein 46)
- RBM47 (RNA binding motif protein 47)
- SYNCRIP (synaptotagmin binding cytoplasmic RNA interacting protein)

Gene set: GOCC_MRNA_EDITING_COMPLEX
mRNA editing complex
Exact source: GO:0045293
